# TOP2B (DNA topoisomerase II beta)

Organism: Homo sapiens
Source: TFLink, small- and large-scale evidence

Targets (528):
AAR2, AARS2, ABCA3, ABCC12, ABT1, ACAA2, ACACA, ACAT1, ACBD4, ACBD5, ACP2, ADAP2, ADAT2, ADGRA3, ADHFE1, ADRM1, AGAP3, AGFG1, AGPAT5, AHCYL2, ALDH9A1, ALG3, ALKBH3, ALOXE3, ANG,
API5, AQR, AREG, ARFGAP3, ARHGAP1, ARHGAP40, ARHGEF12, ARHGEF28, ARID5A, ATG16L1, ATG16L2, ATL3, ATXN2L, B4GALT1, B4GAT1, BACE2, BCKDK, BECN1, BICD2, BIRC3, BMPR1B, BMS1, BORCS8, BPNT1, BRF2,
BRWD1, C11orf98, C12orf57, C1orf105, C1orf52, C1orf74, C2CD2, C3orf38, C8G, CA13, CALB2, CAMK2D, CARINH, CARMIL2, CASZ1, CCAR2, CCDC107, CCDC12, CCDC180, CCDC186, CCDC59, CCNG2, CCT3, CD276, CD55,
CDC16, CDC45, CDC73, CDCA7, CDHR2, CDKN2D, CEACAM7, CENPBD1P, CENPU, CEP135, CEP290, CGGBP1, CHD1, CHD2, CHP1, CIB4, CITED2, CITED4, CLDN1, CLDN16, CLUL1, CNOT6, COG2, COMMD2, COPS7B,
COX16, COX18, COXFA4L3, CRTAC1, CRYBG1, CSF3, CSKMT, CSTPP1, CT62, CTNNB1, CXXC5, CYB561, CYB5A, CYP2R1, DAD1, DALRD3, DCAF11, DCAF6, DCP1A, DCXR, DDX46, DDX55, DECR1, DENND5A, DENR,
DGAT1, DHRS1, DHRS3, DHX34, DHX40, DIAPH1, DKK1, DNAH11, DNAH14, DNLZ, DPH1, DPP8, DRAM1, DUSP1, DYNC2I1, DYRK3, DYRK4, ECE2, ECHDC2, EDAR, EEF1AKMT4, EEF1AKMT4-ECE2, EFNA5, EFNB1, EGLN3,
EHD1, EHD2, EIF2B3, EIF3B, EIF3F, EIF4E2, EIF5A2, EWSR1, EXD1, EXOC4, EXOSC3, EXTL3, FAM111A, FAM133B, FAM241B, FBXO34, FBXW11, FBXW5, FHAD1, FLVCR1, FOSB, FOXK2, FOXP1, FRA10AC1, FSAF1,
FXN, FXYD3, GADD45A, GANC, GATAD2B, GATB, GCLC, GINS1, GINS3, GNPAT, GPR157, GPR39, GPR6, GSTO2, GTF2A2, GTF2H4, GZF1, H1-4, H2AC6, H2BC18, H2BC4, H2BC5, HAUS8, HECTD3, HERC3,
HIRA, HLCS, HMG20B, HMGN3, HNRNPC, HSPA8, HTR5A, IDE, IDH1, IFRD1, IFT22, IGFL4, IKZF4, IL5, ILF2, INHBA, INKA1, INO80B, INO80B-WBP1, INTS1, INTS5, INTS6, ISY1, ITPRIP, KANSL2,
KANSL3, KATNB1, KCTD14, KCTD20, KCTD3, KDM3B, KIAA0319L, KLHDC10, KMT5B, KRT8, KRTCAP2, LETMD1, LIMCH1, LOX, LRP12, LRRC41, LRRC8C, LTBP1, MAN1A1, MAPK14, MAPK8, MCEE, MCL1, MCRIP2, MED30,
MED4, MEF2B, METTL16, METTL25, METTL26, MFSD12, MICAL3, MINDY1, MIS18A, MITD1, MKKS, MLF2, MPHOSPH10, MPLKIP, MRNIP, MRPL13, MRPL30, MRPL40, MRPL44, MRPS31, MT1E, MTBP, MTERF1, MTERF2, MTO1,
MTTP, MYO9B, NABP1, NAE1, NAPEPLD, NAV2, NAXE, NCDN, NDUFAF3, NDUFC2, NDUFC2-KCTD14, NDUFS7, NFE2L2, NKAPD1, NME1, NME2, NME6, NOB1, NOC3L, NOL9, NOP9, NR1H3, NRL, NSL1, NXN,
OLA1, PALM, PAN2, PARP2, PARP6, PCDH1, PCIF1, PCLAF, PDE12, PDE6D, PDE8A, PDIA6, PDIK1L, PEX3, PGBD2, PHLDB1, PIGC, PIGL, PIH1D2, PIKFYVE, PIN1, PIP4P1, PIP5KL1, PISD, POC1B,
POC1B-GALNT4, POLG, POLK, POLR1B, POLR2C, POLR3G, POP1, POR, PPA2, PPIL4, PPOX, PPP2CB, PRCD, PRMT5, PRUNE1, PSMB7, PSMD1, PSMD6, PSME3, PSMF1, PSMG2, PSORS1C1, PSPC1, PTK2, PTK2B,
PTPN21, PXT1, PYCR3, PYURF, RAB11A, RAB37, RAD50, RAD9B, RAF1, RBBP5, RBIS, RBM17, RBM39, RBM45, RBPJL, RC3H2, RCC1, REG4, RFC1, RFK, RFXANK, RHBDD2, RHBDD3, RINT1, RNASE4,
RNF114, RNF130, RNF167, RNF216, RNF4, RPL26, RPL26L1, RPL36, RPN1, RPRD2, RPS11, RPS13, RRP1B, RSL1D1, RUNX1, RWDD1, SACK1G, SAR1B, SBF2, SCAMP1, SDCBP2, SEC11A, SEC22B, SEC23A, SEC24A,
SERGEF, SETD6, SH2D6, SKAP2, SLC1A5, SLC22A5, SLC25A11, SLC35A3, SLC37A2, SLC44A1, SLC60A2, SLC68A1, SLC7A7, SLC9A1, SLFN13, SLX4IP, SMAD2, SNRNP200, SNRPB2, SNRPC, SNTG1, SPART, SPDL1, SPHK1, SPRY4,
STEAP1, STK10, STK17A, STPG1, STX16, STX16-NPEPL1, STX18, SUGCT, SURF6, SYT7, SYT8, SYTL1, TACO1, TAF3, TAGLN3, TANK, TAOK3, TAS1R1, TATDN3, TBC1D14, TBC1D19, TEFM, TENT2, TERF2, TEX48,
TFEB, THSD4, TIGD1, TIGD6, TJP3, TLL2, TMC6, TMCC2, TMEM101, TMEM170A, TMEM222, TMEM63A, TMEM87A, TMTC3, TNFRSF1A, TNFRSF6B, TNPO3, TNS4, TOMM22, TOP3B, TP53, TPD52L2, TPM1, TRABD, TRIB1,
TRIM46, TRIP4, TRMT10A, TSACC, TSLIG3B, TTC39A, TUBB3, TWIST1, TXNDC15, UBB, UFD1, UPF1, UQCC6, UQCRH, UROD, USP30, USP40, VARS2, VEPH1, VMA12, VPS29, VPS51, VPS72, VRK3, WDR11,
WDR70, WDR74, WDR83, WDR83OS, WRAP53, YJU2, YJU2B, YPEL3, ZBTB16, ZBTB34, ZCCHC4, ZER1, ZFP36L2, ZMYND8, ZNF165, ZNF205, ZNF232, ZNF391, ZNF398, ZNF408, ZNF425, ZNF473, ZNF554, ZNF596, ZNF77,
ZNF839, ZSCAN30, ZYX
